Organism: Rattus norvegicus
Source: Alliance of Genome Resources disease annotations
Evidence codes: IEA electronic annotation

Associated genes (1):
- Gss (glutathione synthetase): implicated via orthology, IEA based on GSS (Hsa)

Disease: congenital nonspherocytic hemolytic anemia 6
A congenital nonspherocytic hemolytic anemia a mild form of glutathione synthetase deficiency characterized by hemolytic anemia and deficiency in GSH that is limited to the red blood cells, with nucleated cells able to maintain normal or near normal expression levels that has material basis in homozygous or compound heterozygous mutation in GSS on chromosome 20q11.22.
Identifier: DOID:0112252
Synonyms: CNSHA6; glutathione synthetase deficiency of erythrocytes; glutathione synthetase deficiency without 5-oxoprolinuria; GSSDE; hemolytic anemia due to glutathione synthetase deficiency; hemolytic anemia due to glutathione synthetase deficiency of erythrocytes
Parent terms: is a autosomal recessive disease; is a glutathione synthetase deficiency; is a congenital nonspherocytic hemolytic anemia
